# U-2-OS

Organism: Homo sapiens
Source: Harmonizome dataset GDSC Cell Line Gene Expression Profiles
Set type: cell line
Association: gene-cell line associations by differential expression of gene across cell lines
Measurement: gene expression by microarray

High expression (169):
CRYBA4, MYL2, CEP192, LEPROTL1, SPC25, HSD17B3, NDC80, DCTN6, DRD1, PBK, AGPS, ZKSCAN5, NR2C2, FZD3, DLGAP5, CHD4, KIF23, ZW10, TLR4, BMP5, OAZ2, AFF4, CEP76, ABI2, HMGXB4,
MCM10, PCLO, DBF4, SCARA3, SLC25A40, MAPK8, H1-2, RPL10L, EXTL3, SUV39H2, RASGRF1, OSBPL10, SARAF, LMNB1, KRT75, CDKN3, METTL4, ARHGEF3, RIF1, CEP43, SAP130, UBE2E3, BRIP1, PRR4, ELP3,
AGO2, PRIM2, PSMG2, WDHD1, TUBD1, NUDT21, CCNB1, MAP3K2, GRAMD1C, NR1D2, CHML, DHRS2, ARHGAP28, HP1BP3, TTYH1, ADNP2, POLR2D, DCHS2, CDK14, TUBA3C, TCP11L1, SMCHD1, TEAD1, PCDHB11, PDAP1,
TPST2, TK1, TWSG1, PAK1, MN1, MFAP2, GJC1, RPA3, MAGEA8, PDE10A, POLE2, USP32, POMT2, EDIL3, EFHC1, KIF18A, CTSV, LTBP2, SBNO1, PALS1, BPNT2, NDN, HAPLN1, TRRAP, NCAPD2,
ELK4, LOC642236, CSDC2, LINC00312, SEC22A, GUCY1A2, ECD, LMCD1, CSTF1, SIRAL2, MAGEA1, NAPG, SEM1, ALDH7A1, YES1, PMEPA1, RPS6KB1, TFAM, PPP2R5E, H2BC9, ANXA2P2, ERCC3, GLI2, REV1, IL18,
PCNX1, TXNRD2, KIAA0586, RBM7, UPF2, VTI1B, CSE1L, H2BC12L, ZSCAN31, CGGBP1, RBM12, GPD2, BMPR2, CSNK1G3, PLA2G7, MAP4K5, PTPN21, CENPE, MMP9, SPCS3, PARP11, PPM1D, DNAJB5, ENC1, ARSJ,
CCNJL, CSNK1G1, BUB1, NRAS, GSTZ1, H2BC6, MELK, ETV6, EXOSC9, CENPN, AURKC, CXCL14, STIL, SGPL1, PRPF39, TYMS, RDH5, NT5C, PER3

Low expression (250):
FMNL2, PIGP, ASCC2, SOCS2, MTHFR, CCDC92, FBXW4P1, COX7A1, RO60, FASTK, GRK1, RIOK3, SKAP2, SUPT3H, HPD, GRIN1, RPL3L, ATP6V1F, TARBP1, ZNF212, C1QTNF1, PMP2, FLT4, TMEM161A, LILRA3,
GSC2, ATP1B3, HSPA4L, GNLY, LARP4B, GLRX2, GCM2, PIN1P1, MORC1, P2RY2, PLA2G2F, KRT12, APOC3, CCL1, FARSA, AGPAT3, COLQ, AMPD1, PIGZ, ATP13A1, AKR1C4, KRT36, IL5, LILRB5, EMX1,
TIPARP, MYBBP1A, TUBG2, SPO11, ALDH1A2, BRDT, NCK1, HYPK, COL10A1, ACSBG2, SLITRK3, NAALADL1, MUC16, KIR2DS3, NOMO2, MYL11, IFNA6, KLHL21, BCR, MTDH, SETD4, SLC25A42, MKNK1, LRRC8D, PDC,
AP3D1, CASQ1, CSHL1, ALDOB, TREH, ADAM7, TSSK2, ADCK2, PLAAT3, TACSTD2, MRM3, PWP1, FBXW4, TES, GALR3, PAPOLA, LILRB4, ALDOAP2, MYH1, GNA14, TRPC7, GDPD2, TONSL, PRSS1, GMIP,
ZNF282, TAOK3, PDE6D, ETV3, CELSR1, QPCT, TRA, RLN1, FRMPD1, UBE3B, POLDIP2, UGT2B17, ADGRD2, ZBTB16, PAXIP1, PGLS, MKRN1, LRIT1, IMPG2, GTPBP4, FLT1, OPN1SW, INHBE, KCNH1, ATP6V1E1,
NEUROG3, DUSP4, HCK, GGTLC2, VIPR2, FSHB, OR7C1, FABP1, TTC13, WARS1, RAD23A, CHMP2A, ELL3, ANAPC5, CD19, KRR1, NUDT18, SLC6A3, CDKL2, AKAP6, PKLR, SLC18A3, CPA1, OGN, HNF1B,
SLC6A1, FOXB1, LRRC32, LONP1, OR10C1, ABCF2, ABCD1, MORC3, REG1B, FBRS, FRAT1, UQCR11, GPR32, PDE6H, RBMX2, CDHR5, LEP, SLC25A36, ZNF556, RCVRN, ACTL7B, ZG16, TFCP2L1, CATR1, TOM1L1,
UBE2A, CACNA1S, RHD, GRIA1, KIAA0509, CYP1B1, APOA2, SPRY1, CACNA1F, UBE3C, CA5BP1, PVRIG, RUFY1, DNAJC11, CRHBP, SOX3, REPIN1, PSMG1, CLN3, DLX2, BARX1, GLUL, SRCAP, ZNF767P, TEX13A,
SRPRB, ZBTB7C, LRRC47, DSG3, HSPA6, IFIT2, PDIA2, DNMT3L, AKAP4, DKKL1, ANGPTL7, CAMP, KCNJ6, ZBTB48, ODAM, EFCAB14, HDHD3, DLX5, CDIPT, PIK3C2G, AMMECR1, RNF113A, CHPF2, ZBTB7A, MORF4L2,
NARS1, PEX5L, LLGL2, RETN, DRC8, RIPK4, CXCR3, IRF7, NDUFA13, CNPY2, CD1C, DENND2D, P2RY6, MICB, MMP24, ACTR3B, GPR17, ULBP1, CRH, CFP, ABCB8, DNAJA3, APBA3, ATP6V0A1, ZNF562
